microRNA set: GO0030534 adult behavior
Species: Rattus norvegicus
Database: miEAA, miRWalk GO mature

microRNAs (1):
rno-miR-34a-5p
